rnpc1
Homo sapiens, Harmonizome dataset GeneRIF Biological Term Annotations

Set type: biological term
Association: gene-biological term associations from literature-supported statements describing functions of genes
Measurement: association by literature curation

Genes (8):
CDKN1A, ELAVL1, GSK3B, MDM2, RBM38, TP53, TP63, TP73
